nasopharyngitis
Caenorhabditis elegans, Alliance of Genome Resources disease annotations

A nasopharyngeal disease which involves inflammation of the nasal passages and upper part of the pharynx.

Identifier: DOID:10460
Synonyms: chronic nasopharyngitis; nasopharyngitides
Parent terms: is a pharyngitis; is a nasopharyngeal disease
Evidence codes: IEA electronic annotation

Associated genes (2):
- ptc-1 (Protein patched homolog 1;SSD domain-containing protein): marker via orthology, IEA based on PTCH1 (Hsa)
- ptc-3 (Protein patched homolog 3): marker via orthology, IEA based on PTCH1 (Hsa)
